Organism: Xenopus tropicalis
Source: Gene Ontology annotations
Aspect: cellular component
Evidence codes: IEA electronic annotation

Genes annotated directly (1):
- ap5z1: part of, IEA

GO term: AP-5 adaptor complex
An AP-type membrane coat adaptor complex that in humans consists of beta5, zeta, mu5 and sigma5 subunits and is found associated with membranes in the endosomes; it is not clear whether AP-5 forms clathrin coats in vivo.
Identifier: GO:0044599
Synonyms: adaptor protein-5 adaptor complex
Parent terms: is a AP-type membrane coat adaptor complex
